Organism: Macaca mulatta
Source: Gene Ontology annotations
Aspect: cellular component
Evidence codes: IBA biological aspect of ancestor; IEA electronic annotation

Genes annotated directly (7):
- MYO3A (myosin IIIA): is active in, IBA
- WHRN (whirlin): is active in, IBA | located in, IEA
- USH1C (USH1 protein network component harmonin): is active in, IBA
- STRC (stereocilin): is active in, IBA | located in, IEA
- MYO3B (myosin IIIB): located in, IEA | is active in, IBA
- ESPNL (espin like): is active in, IBA | located in, IEA
- ESPN (espin): is active in, IBA

Genes annotated directly: located in, IEA (11):
CDC14A, CEACAM16, EPS8, EPS8L2, HOMER2, LHFPL5, MORN4, NHERF1, PKHD1L1, TMC1, TMC2

GO term: stereocilium tip
A distinct compartment at the tip of a stereocilium, distal to the site of attachment to the apical cell surface. It consists of a dense matrix bridging the barbed ends of the stereocilium actin filaments with the overlying plasma membrane, is dynamic compared to the shaft, and is required for stereocilium elongation.
Identifier: GO:0032426
Parent terms: is a cellular anatomical structure; part of stereocilium
